Organism: Homo sapiens
Source: ChEA3 tissue library, lymphatic
Content: genes co-expressed with the factor in samples of this tissue

Co-expressed genes (300):
GSC, HSPB2-C11orf52, TCEAL1, HSPB2, RXRG, SELENOM, C1QTNF2, FXYD1, ZIC4, PLA2G5, RPL9P31, CTSK, SMIM10, TCEAL7, NRN1, LNP1, ANGPTL5, MORN5, COPZ2, CCN5, TMOD1, SGCA, MSTN, PRELP, PPP1R14A,
HTR3C, NXPH3, ZIC1, MXRA8, MFAP4, HOXC10, RERG, DMRT3, TAGLN, RPL31P57, GLT8D2, TCEAL4, C1orf54, GSTM5, MYL9, GSTA3, LHFPL6, DSTN, PHYHIP, OSR2, PLAC9, ANKRD29, HMGB3P10, P2RX6P, OLFML1,
ACTA2, NENF, ACKR4, FAM180B, HERC2P9, FMOD, TPPP3, LGALS3, C1QTNF7, HNMT, HRCT1, DBNDD2, GPNMB, SFRP1, PDGFRL, SH3BGR, IL17B, HEY2, TCEAL3, RAMP2, IGFBP6, PDLIM3, XG, EN1, MMP27,
TPM2, SEL1L2, ADH1B, RP11-399E6.2, OXGR1, GDF3, AGTR1, PLA2G4A, SNCAIP, ANGPTL1, APCDD1, ADH5, CASQ2, COX7A1, SCARA5, CLEC3B, TUBAL3, SCARA3, NDN, HAPLN2, GAS1, RP11-481H12.1, VEGFD, AC003682.17, CPE,
ENTREP1, RAMP3, CRTAP, FABP3, RASL12, OGN, MGST3, PDGFD, PALLD, ESD, PLN, MAMDC2, ZSCAN4, KCNS3, SGCE, PDE1A, SELENOW, RIPPLY2, RPE65, SMOC2, CFD, KARS1P2, MAOB, ABCA10, TMEM100,
PCDHB7, NDUFS4, SOD3, SBSPON, S100A13, ARL2, GDF10, DES, DCAF12L2, SCRG1, TMEM35A, DBX2, GRP, TNNI3K, HMGCLL1, HSPB3, ECM2, VEGFB, PLCXD3, HRC, ATP5ME, CNN1, SMARCD3, CPXM2, IL33,
RP11-145O15.2, GPC3, HOXC9, ANKRD35, COXFA4, MEOX2, CRYAB, ATP5PO, MUSTN1, RAPGEF4, SNCG, MANBAL, BCL2L2, C1R, CSRP1, CZIB, EDIL3, ART5, MRPL33, PLA1A, RSPO3, MMP28, PI16, LGALSL, GALNT13,
CCDC3, CDON, BMERB1, CTC-232H10.1, APOD, GAD1, CYBRD1, NDNF, RRAD, RAB9B, PID1, SH3BGRL, AC018738.2, HES1, RP11-345J13.1, ATP1A2, FUNDC2, CYP4Z1, HIGD1AP11, SLC5A7, PODN, OLFML3, PDGFC, OMD, ALDH1A2,
IGSF10, AQP1, SYNDIG1L, TMEM74, TSPAN7, RP11-310K10.1, DAB1, PLAAT1, CAPN9, HOXC6, MFAP5, HERC2P2, GOLGA6L4, ADIRF, NMNAT2, ACKR3, CSGALNACT1, CALCR, GAS6, NPTN, STXBP6, CXCL14, BDH2, RP11-10G12.1, CYP4F24P,
LRRC70, PEBP4, LAPTM4A, PDZRN4, KLF4, PWWP3B, PGM5, MYOC, SMIM30, IRX2-DT, LMX1A, ITGB4, CLIC2, CYGB, HCFC1R1, CKB, RP1-278E11.3, RHOQ, EFEMP2, GINM1, PTCHD3, THBS4, TMEM150C, MGP, NEK3,
ASB5, NEXN, MYL3, CETN2, SLC25A4, TNXB, ANGPTL2, MAGEC3, PPDPFL, NIPSNAP2, LDAF1, FAXDC2, TMEM252, SHOX2, CPQ, AEBP1, ITGB1BP1, ALDH3A2, PROS1, RP11-136C24.3, NBL1, MSRB3, MTFR1L, CXCL2, PCNP,
MRAS, CYP4X1, CYYR1, PCDHB4, DNAJC18, CH17-140K24.8, LMOD1, RP11-446H18.1, GSTM3, MMP2, OLFML2B, FOXP2, CHRDL1, SELP, HSPB7, CAP2, NDUFS5, HLF, OTC, NTN1, DPYSL3, SDHD, FOXC1, EGR1, COL16A1

Transcription factor: TBX5 (T-box transcription factor 5)
